130 min post first-cleavage Ce
Caenorhabditis elegans, WormBase development annotations

The time period encompassing the 130th minute post first cleavage at 20 Centigrade with respect to Sulston's lineage tree.

Identifier: WBls:0000241
Parent terms: is a occurrent; is a C. elegans life stage occurring during gastrulation; part of gastrulating embryo Ce

Genes expressed at this stage: WBPaper00040986 (49):
- aptf-4 (Transcription factor aptf-4)
- attf-2 (AT hook Transcription Factor family)
- B0310.2 (C2H2-type domain-containing protein;Putative zinc finger protein B0310.2)
- ceh-32 (Homeobox protein ceh-32)
- ceh-36 (Homeobox protein ceh-36)
- cnd-1 (Neurogenic differentiation factor 1)
- cwn-1 (Protein Wnt-1)
- die-1 (C2H2-type domain-containing protein)
- dve-1 (Homeobox protein dve-1)
- egl-27 (Egg-laying defective protein 27;GATA-type domain-containing protein)
- end-3 (GATA-type domain-containing protein)
- eor-1 (C2H2-type domain-containing protein;Zinc finger protein)
- F16B12.6 (DUF7747 domain-containing protein)
- F38C2.7 (C3H1-type domain-containing protein)
- glp-1 (glp-1/Notch intracellular domain)
- his-72 (Histone H3.3 type 2)
- hlh-1 (Myoblast determination protein 1 homolog)
- hlh-26 (Helix-loop-helix protein 26)
- hmg-1.2 (High mobility group protein 1.2)
- hmg-11 (HMG)
- hnd-1 (Hand transcription factor 1)
- hsp-3 (Heat shock 70 kDa protein C)
- lin-13 (Zinc finger protein lin-13)
- lin-39 (Homeobox protein lin-39)
- lsy-27 (Zinc finger protein lsy-27)
- med-2 (GATA-type domain-containing protein)
- mep-1 (MOG interacting and ectopic P-granules protein 1)
- mml-1 (BHLH domain-containing protein;Protein WBSCR14 homolog)
- nhr-2 (Nuclear hormone receptor family member nhr-2)
- nhr-25 (Nuclear hormone receptor family member nhr-25)
- nhr-57 (Nuclear hormone receptor family member nhr-57)
- pal-1 (Homeobox protein pal-1)
- pes-1 (Forkhead box protein pes-1)
- pha-4 (Defective pharyngeal development protein 4)
- ref-1 (Regulator of fusion ref-1)
- sdc-2 (Sex determination and dosage compensation protein sdc-2)
- sdz-28 (BTB domain-containing protein)
- sdz-38 (C2H2-type domain-containing protein)
- sea-1 (T-box transcription factor 18)
- skr-8 (Skp1-related protein)
- sma-9 (Transcription factor sma-9)
- tbx-11 (Putative T-box protein 11)
- tbx-35 (T-box transcription factor tbx-35)
- tbx-37 (T-box protein 37)
- tbx-38 (T-box protein 38)
- tbx-8 (T-box transcription factor tbx-8)
- tlp-1 (Zinc finger protein tlp-1)
- tps-2 (Alpha,alpha-trehalose-phosphate synthase;Trehalose-6-phosphate phosphatase C-terminal domain-containing protein)
- ZK185.1 (C2H2-type domain-containing protein;Coiled-coil domain-containing protein 52)
